# cytokine activity

Organism: Rattus norvegicus
Source: Gene Ontology annotations
Aspect: molecular function
Evidence codes: IBA biological aspect of ancestor; IDA direct assay; IEA electronic annotation; IMP mutant phenotype; ISO sequence orthology; ISS sequence or structural similarity; NAS non-traceable author statement; TAS traceable author statement

The activity of a soluble extracellular gene product that interacts with a receptor to effect a change in the activity of the receptor to control the survival, growth, differentiation and effector function of tissues and cells.

Genes annotated directly (33):
- Aimp1 (aminoacyl tRNA synthetase complex-interacting multifunctional protein 1): enables, TAS PMID:12429238; ISO
- Alkal2 (ALK and LTK ligand 2): enables, ISS; ISO
- Bmp2 (bone morphogenetic protein 2): contributes to, ISO | enables, IBA; ISO
- Bmp6 (bone morphogenetic protein 6): contributes to, IEA; ISO | enables, IBA
- Clcf1 (cardiotrophin-like cytokine factor 1): contributes to, ISO | enables, IEA; ISO
- Cntf (ciliary neurotrophic factor): enables, IDA PMID:8385113; IBA; ISO
- Cntfr (ciliary neurotrophic factor receptor): contributes to, ISO | enables, ISS (part of CNTFR-CLCF1 complex); ISO
- Crlf1 (cytokine receptor-like factor 1): contributes to, IEA; ISO | enables, ISO
- Csf2 (colony stimulating factor 2): enables, IDA PMID:8535150; IBA; IEA; ISO
- Ctf1 (cardiotrophin 1): enables, TAS PMID:12027405; IMP PMID:15623435; IEA; IBA
- Cxcl10 (C-X-C motif chemokine ligand 10): enables, TAS PMID:12023393
- Hmgb1 (high mobility group box 1): enables, IDA PMID:14744997; IDA PMID:15251426; IEA; ISO
- Ifng (interferon gamma): enables, TAS PMID:12162878; IDA PMID:20624457; IBA; IEA; 1 more
- Ifnl1 (interferon, lambda 1): enables, IEA; IBA
- Ifnl3 (interferon, lambda 3): enables, IEA; IBA
- Il12a (interleukin 12A): contributes to, IBA; ISO | enables, ISO
- Il12b (interleukin 12B): contributes to, IBA; IEA; ISO | enables, ISO
- Il18 (interleukin 18): enables, IEA; ISS; IBA; ISO
- Il1b (interleukin 1 beta): enables, IDA PMID:22279542; IEA; IBA; ISO
- Il1f10 (interleukin 1 family member 10): enables, IEA; IBA
- Il2 (interleukin 2): enables, IDA PMID:6979751; IBA; IEA; ISO
- Il23a (interleukin 23 subunit alpha): contributes to, IEA; ISO | enables, IEA
- Il3 (interleukin 3): enables, IMP PMID:3086845; IDA PMID:3263940; ISS; IBA; 1 more
- Il4 (interleukin 4): enables, TAS PMID:11884473; ISO
- Il5 (interleukin 5): enables, IDA PMID:10331007; IDA PMID:10529595; IDA PMID:10727846; IMP PMID:10867506; 4 more
- Il6 (interleukin 6): enables, IDA PMID:16413512; IEA; IBA; ISO
- Il9 (interleukin 9): enables, IDA PMID:7966560; IBA; IEA; ISO
- Inhba (inhibin subunit beta A): contributes to, ISO | enables, ISS; IBA; IEA; ISO
- Lep (leptin): enables, TAS PMID:11829746
- Nampt (nicotinamide phosphoribosyltransferase): enables, IDA PMID:18768589
- Retnlg (resistin-like gamma): enables, NAS PMID:12782128
- Timp1 (TIMP metallopeptidase inhibitor 1): enables, ISS; IEA; ISO
- Tnf (tumor necrosis factor): enables, TAS PMID:11562369; IBA; IEA; ISO

Genes annotated directly: enables, IEA (35):
- AABR07035218.1
- Ccl19 (C-C motif chemokine ligand 19)
- Cd70 (Cd70 molecule)
- Flt3lg (Fms related receptor tyrosine kinase 3 ligand)
- Hmgb1l1 (high mobility group box 1 like 1)
- Hmgb1l2 (high mobility group box 1 like 2)
- Hmgb1l3 (high mobility group box 1 like 3)
- Hmgb1l5 (high mobility group box 1 like 5)
- Ifna16l1 (interferon, alpha 16-like 1)
- Ifna1l1 (interferon, alpha 1 like 1)
- Ifna2 (interferon alpha 2)
- Ifna4l2 (interferon, alpha 4 like 2)
- Il1rn (interleukin 1 receptor antagonist)
- Il36rn (interleukin 36 receptor antagonist)
- LOC100909643 (interferon alpha-1-like)
- LOC100912314 (interferon alpha-1-like)
- LOC100912356 (interferon alpha-1-like)
- LOC108350839 (high mobility group protein B1-like)
- LOC120103160 (interferon alpha-12-like)
- LOC120103163 (interferon alpha-12-like)
- LOC134478941 (high mobility group protein B1-like)
- LOC134483981 (high mobility group protein B1-like)
- LOC134485624 (high mobility group protein B1-like)
- LOC134487075 (interferon alpha-1-like)
- LOC134487076 (interferon alpha-1-like)
- LOC134487077 (interferon alpha-1-like)
- Ltb (lymphotoxin beta)
- Prl7d1 (prolactin family 7, subfamily D, member 1)
- Sectm1a (secreted and transmembrane 1A)
- Sectm1b (secreted and transmembrane 1B)
- Tnfsf12 (TNF superfamily member 12)
- Tnfsf18 (TNF superfamily member 18)
- Tnfsf4 (TNF superfamily member 4)
- Tnfsf8 (TNF superfamily member 8)
- Tnfsf9 (TNF superfamily member 9)

Genes annotated directly: enables, IEA; ISO (19):
Alkal1 Ccl1 Ccl2 Ccl20 Edn1 Fgf2 Il13 Il16 Il17a Il17b Il17c Il17d Il17f Il19 Il25 Il36b Kitlg Thpol1 Tnfsf10

Genes annotated directly: enables, IBA (33):
Gdf3, Wnt2b, Inha, Bmp8b, Inhbb, Bmp10, Bmp15, Wnt10a, Ctf2, Tgfb3, Wnt8a, Wnt9a, Bmp3, Ifna5, Tnfsf15, Bmp5, Bmp7, Il24, Wnt16, Gdf5, Mifl2, Tgfb2, Gdf11, Lta, Wnt11,
Wnt10b, Gdf9, Wnt6, Wnt4, Inhbc, Gdf10, Gdf6, Wnt8b

Genes annotated directly: enables, ISO (9):
Ccl27, Il31, Il6st, Asz1, Lifr, Gh1, Wnt2, Ccl24, Vegfa

Genes annotated directly: enables, IBA; IEA (11):
- LOC120103158 (interferon alpha-12-like)
- Lefty2 (Left-right determination factor 2)
- Ifne (interferon, epsilon)
- Tnfsf13b (TNF superfamily member 13b)
- Lefty1 (left right determination factor 1)
- Ifna4 (interferon, alpha 4)
- Tnfsf13 (TNF superfamily member 13)
- Tnfsf14 (TNF superfamily member 14)
- LOC120103159 (interferon alpha-12-like)
- Ifna4l1 (interferon, alpha 4 like 1)
- Ifnk (interferon kappa)

Genes annotated directly: enables, IBA; IEA; ISO (13):
Eda, Epo, Faslg, Gdf2, Ifna1, Il11, Il20, Mstn, Ndp, Nodal, Tgfb1, Wnt1, Wnt7a

Genes annotated directly: enables, IEA; IBA; ISO (10):
Csf1, Csf3, Il10, Il1a, Il33, Il36a, Il36g, Lif, Osm, Tslp

Genes annotated directly: enables, IBA; ISO (9):
Bmp4, Cd40lg, Fam3c, Ifnb1, Il15, Il22, Mif, Tnfsf11, Wnt5a

Genes annotated directly: enables, ISS; IBA; ISO (4):
Gdf15 Il7 Inhbe Scg2

Further genes annotated to more specific terms (32):
C3 C5 Ccl11 Ccl12 Ccl17 Ccl21 Ccl22 Ccl25 Ccl28 Ccl3 Ccl4 Ccl5 Ccl6 Ccl7 Ccl9 Cklf Cx3cl1 Cxcl1 Cxcl11 Cxcl12 Cxcl13 Cxcl14 Cxcl16 Cxcl17 Cxcl2
Cxcl3 Cxcl6 Cxcl9 Gpr15lg Pf4 Ppbp Xcl1

Identifier: GO:0005125
Parent terms: is a receptor ligand activity
Child terms with annotated genes: chemokine activity (39)
